# congenital malabsorptive diarrhea 4

Organism: Rattus norvegicus
Source: Rat Genome Database disease ontology annotations
Evidence codes: ISO sequence orthology

A congenital diarrhea characterized by severe intestinal malabsorption and an absence of enteroendocrine cells that has material basis in mutation in the gene encoding neurogenin-3 (NEUROG3) on chromosome 10q21.3.

Genes annotated directly (1):
- Neurog3 (neurogenin 3): ISO from CTD; ISO from OMIM; ISO from ClinVar PMID:16855267

Identifier: DOID:0060779
Synonyms: congenital malabsorptive diarrhea 4 with diabetes mellitus and combined pituitary hormone deficiency; congenital malabsorptive diarrhea due to paucity of enteroendocrine cells; congenital malabsorptive diarrhea with diabetes mellitus and combined pituitary hormone deficiency; congenital malabsorptive diarrhoea 4; congenital malabsorptive diarrhoea due to paucity of enteroendocrine cells; DIAR4
Parent terms: is a secretory diarrhea; is a autosomal recessive disease; is a congenital diarrhea; is a Malabsorption Syndromes
